microRNA set: Pou3f4
Species: Mus musculus
Database: miEAA, miRTarBase mature

microRNAs (1):
- mmu-miR-758-3p
